GO term: vasculature development
Species: Xenopus tropicalis
Database: Gene Ontology annotations
Description: The process whose specific outcome is the progression of the vasculature over time, from its formation to the mature structure. The vasculature is an interconnected tubular multi-tissue structure that contains fluid that is actively transported around the organism.
Identifier: GO:0001944
Parent terms: is a system development; is a animal gross anatomical part developmental process; part of circulatory system development
Child terms with annotated genes: blood vessel development (67); lymph vessel development (6); lung vasculature development (1); retina vasculature development in camera-type eye (1); renal system vasculature development (1)
Aspect: biological process
Evidence codes: IEA electronic annotation; ISS sequence or structural similarity

Genes annotated directly (4):
- tcf21 (transcription factor 21): acts upstream of or within, ISS
- birc5 (baculoviral IAP repeat containing 5): acts upstream of or within, ISS
- bmpr2 (bone morphogenetic protein receptor type II): acts upstream of or within, IEA
- fbxw7 (F-box and WD repeat domain containing 7): acts upstream of or within, IEA

Further genes annotated to more specific terms (70):
- ackr3 (atypical chemokine receptor 3)
- acvrl1 (activin A receptor like type 1)
- adgra2 (adhesion G protein-coupled receptor A2)
- aga (aspartylglucosaminidase)
- amot (angiomotin)
- amotl1 (angiomotin like 1)
- amotl2 (angiomotin like 2)
- angpt1 (angiopoietin 1)
- angpt2 (angiopoietin 2)
- aplnr (apelin receptor)
- apold1 (apolipoprotein L domain containing 1)
- c1galt1 (core 1 synthase, glycoprotein-N-acetylgalactosamine 3-beta-galactosyltransferase 1)
- calhm4 (calcium homeostasis modulator family member 4)
- ccbe1 (collagen and calcium binding EGF domains 1)
- ccm2 (CCM2 scaffold protein)
- e2f7 (E2F transcription factor 7)
- e2f8 (E2F transcription factor 8)
- efnb2 (ephrin B2)
- egfl7 (EGF like domain multiple 7)
- epas1 (endothelial PAS domain protein 1)
- esm1 (endothelial cell-specific molecule 1)
- fgfr2 (fibroblast growth factor receptor 2)
- flt4 (fms related tyrosine kinase 4)
- foxc2 (forkhead box C2)
- fzd4 (frizzled class receptor 4)
- hhex (hematopoietically expressed homeobox)
- hpse (heparanase)
- itga2b (integrin subunit alpha 2b)
- itga5 (integrin subunit alpha 5)
- itgav (integrin subunit alpha V)
- jag1 (jagged 1)
- kdr (kinase insert domain receptor)
- kdrl (kinase insert domain receptor like)
- lama1 (laminin subunit alpha 1)
- LOC100485879 (glycoprotein-N-acetylgalactosamine 3-beta-galactosyltransferase 1)
- LOC100486030 (glycoprotein-N-acetylgalactosamine 3-beta-galactosyltransferase 1)
- LOC100486174 (glycoprotein-N-acetylgalactosamine 3-beta-galactosyltransferase 1)
- LOC100486323 (glycoprotein-N-acetylgalactosamine 3-beta-galactosyltransferase 1)
- loxl2 (lysyl oxidase like 2)
- meis1 (Meis homeobox 1)
- nrp1 (neuropilin 1)
- nrp2 (neuropilin 2)
- osr1 (odd-skipped related transcription factor 1)
- pdcl3 (phosducin like 3)
- pdgfa (platelet derived growth factor subunit A)
- pdgfb (platelet derived growth factor subunit B)
- pdgfrb (platelet-derived growth factor receptor, beta polypeptide)
- pknox1 (PBX/knotted 1 homeobox 1)
- plekhg5 (pleckstrin homology and RhoGEF domain containing G5)
- prcp (prolylcarboxypeptidase)
- prox1 (prospero homeobox 1)
- ptger3 (prostaglandin E receptor 3)
- ptprb (protein tyrosine phosphatase, receptor type B)
- ramp2 (receptor activity modifying protein 2)
- rasip1 (Ras interacting protein 1)
- reck (reversion-inducing-cysteine-rich protein with kazal motifs)
- rnf213 (ring finger protein 213)
- rnf213.2 (ring finger protein 213 gene 2)
- scg2 (secretogranin II)
- sox17a (SRY-box 17 alpha)
- sox18 (SRY-box 18)
- srf (serum response factor)
- tbx4 (T-box 4)
- tek (TEK receptor tyrosine kinase)
- tfap2b (transcription factor AP-2 beta)
- tmem204 (transmembrane protein 204)
- vegfa (vascular endothelial growth factor A)
- vegfb (vascular endothelial growth factor B)
- vegfd (vascular endothelial growth factor D)
- XB5871033 (provisional ortholog of core 1 synthase, glycoprotein-N-acetylgalactosamine 3-beta-galactosyltransferase 1)
